Organism: Homo sapiens
Source: singleCellBase
Tissue: Kidney

Markers, PMID 31265809 (3):
- MEF2C (myocyte enhancer factor 2C)
- MYH11 (myosin heavy chain 11)
- REN (renin)

Cell type: Juxtaglomerular cells, Kidney
Papers: In Vivo Developmental Trajectories of Human Podocyte Inform In Vitro Differentiation of Pluripotent Stem Cell-Derived Podocytes
